# sterol metabolic process

Organism: Homo sapiens
Source: Harmonizome dataset GO Biological Process Annotations 2015
Set type: biological process

The chemical reactions and pathways involving sterols, steroids with one or more hydroxyl groups and a hydrocarbon side-chain in the molecule. (Gene Ontology, GO_0016125)

Genes (119):
ABCA1, ABCG1, ACAA2, AKR1D1, ANGPTL3, APLP2, APOA1, APOA2, APOA5, APOB, APOBR, APOC1, APOC3, APOE, APOF, APOL1, APOL2, APP, CAT, CEBPA, CELA3A, CELA3B, CETP, CFTR, CH25H,
CLN6, CLN8, CNBP, CUBN, CYB5R1, CYB5R2, CYB5R3, CYP11A1, CYP11B1, CYP11B2, CYP17A1, CYP19A1, CYP1B1, CYP21A2, CYP27A1, CYP39A1, CYP46A1, CYP51A1, CYP7A1, CYP7B1, CYP8B1, DHCR24, DHCR7, EBP, EBPL,
ERG28, FDFT1, FDPS, FDX1, FDX2, FDXR, FECH, FGL1, G6PD, GGPS1, HDLBP, HMGCR, HMGCS1, HMGCS2, HSD17B7, IDI1, IDI2, IL4, INSIG1, INSIG2, LBR, LCAT, LDLR, LDLRAP1, LEP,
LEPR, LIPC, LIPE, LRP1, LRP5, LSS, MBTPS1, MBTPS2, MSMO1, MT3, MVD, MVK, NPC1, NPC1L1, NPC2, NR0B2, NSDHL, OSBPL1A, OSBPL5, PCSK9, PCTP, PMVK, PPARD, PRKAA1, PRKAA2,
PRKAG2, RXRA, SC5D, SCAP, SCARB1, SCARF1, SNX17, SOAT1, SOAT2, SORL1, SQLE, SREBF1, SREBF2, STAR, STARD3, TM7SF2, TNFSF4, TRERF1, VLDLR

Link: http://amigo.geneontology.org/amigo/term/GO:0016125
